Organism: Caenorhabditis elegans
Source: Gene Ontology annotations
Aspect: biological process
Evidence codes: IBA biological aspect of ancestor; IEA electronic annotation; IGI genetic interaction; IMP mutant phenotype

Genes annotated directly (26):
- abi-1 (SH3 domain-containing protein): involved in, IGI with ced-5 PMID:19402756
- cam-1 (Tyrosine-protein kinase receptor cam-1): involved in, IMP PMID:10476968
- ced-10 (Ras-related protein ced-10): involved in, IMP PMID:10707082; IMP PMID:11784116; IGI with mig-2 PMID:16204220; IGI with mig-2 (results in movement of ventral cord blast cell) PMID:17050621
- ced-12: involved in, IMP PMID:11595183; IMP PMID:11703939; IMP PMID:11703940; IMP PMID:15247908; 1 more
- ced-2: involved in, IMP PMID:10707082; IBA
- cmd-1 (Calmodulin;EF-hand domain-containing protein): involved in, IMP PMID:14703012
- egl-15 (Myoblast growth factor receptor egl-15;receptor protein-tyrosine kinase): involved in, IMP PMID:7585964
- egl-20 (Protein Wnt): involved in, IMP PMID:10619031
- epi-1 (Laminin-like protein epi-1): involved in, IMP PMID:9165130; IEA
- gex-2 (Cytoplasmic FMR1-interacting protein homolog): involved in, IMP PMID:11877381
- gex-3 (Membrane-associated protein gex-3): involved in, IMP PMID:11877381; IBA
- gon-1 (A disintegrin and metalloproteinase with thrombospondin motifs gon-1;Peptidase M12B domain-containing protein): involved in, IMP PMID:10376599; IEA
- ham-2 (Zinc finger protein ham-2): involved in, IMP PMID:10049362
- hmp-1 (Alpha-catenin-like protein hmp-1;Vinculin): involved in, IMP PMID:9531567; IBA
- hmp-2 (Armadillo/beta-catenin-like repeat protein;Beta-catenin-like protein hmp-2): involved in, IMP PMID:9531567
- hmr-1 (Cadherin-related hmr-1): involved in, IMP PMID:9531567
- max-2 (Serine/threonine-protein kinase max-2;non-specific serine/threonine protein kinase): involved in, IGI with unc-73, pak-1 (results in movement of ventral cord blast cell) PMID:17050621; IBA
- mig-2 (Ras-related C3 botulinum toxin substrate 1;Signal recognition particle protein): involved in, IGI with ced-10 PMID:16204220; IGI with ced-10 (results in movement of ventral cord blast cell) PMID:17050621
- mig-5 (Segment polarity protein dishevelled homolog mig-5): involved in, IMP PMID:16899238; IEA
- nhr-67 (Nuclear hormone receptor family member nhr-67): involved in, IMP PMID:27472063
- pak-1 (Serine/threonine-protein kinase pak-1): involved in, IGI with max-2 (results in movement of ventral cord blast cell) PMID:17050621; IBA; IEA
- sos-1 (Son of sevenless homolog): involved in, IMP PMID:9073451
- ten-1 (EGF-like domain-containing protein;Teneurin-1;Tox-GHH domain-containing protein): involved in, IMP PMID:15936327
- unc-51 (Serine/threonine-protein kinase unc-51): involved in, IMP PMID:10993679
- unc-52 (Basement membrane proteoglycan;Basement membrane-specific heparan sulfate proteoglycan core protein;Ig-like domain-containing protein): involved in, IGI with unc-5 PMID:12654300
- vab-8 (Kinesin-like protein vab-8): involved in, IMP PMID:8625818

Genes annotated directly: involved in, IBA (24):
- C46H11.3 (putative actin-related protein 2/3 complex subunit 5)
- arx-7 (Actin-related protein 2/3 complex subunit 5)
- gap-3 (Ras-GAP domain-containing protein;SH2 domain-containing protein)
- crml-1 (CARMIL pleckstrin homology domain-containing protein)
- fozi-1 (Formin-homology and zinc finger domains protein 1)
- gpn-1 (GlyPicaN)
- pod-1 (Coronin-7)
- svh-2 (Tyrosine-protein kinase receptor svh-2)
- cdap-2 (SH3 domain-containing protein)
- B0303.7 (SH3 domain-containing protein)
- age-1 (Phosphatidylinositol 3-kinase age-1)
- piki-1 (Phosphatidylinositol 3-kinase piki-1)
- pat-3 (Integrin beta pat-3)
- C03H12.1 (PITH domain-containing protein;Thioredoxin domain-containing protein)
- rho-1 (Ras-like GTP-binding protein rhoA)
- lam-1 (Laminin subunit beta-1)
- nck-1 (NCK (Non-Catalytic region of tyrosine Kinase) adaptor protein family)
- F11E6.8 (Protein kinase domain-containing protein;Serine-threonine/tyrosine-protein kinase catalytic domain-containing protein)
- nud-2 (Protein nud-2)
- syd-1 (Rho GTPase-activating protein syd-1)
- vav-1 (Protein vav;Protein vav-1)
- apr-1 (Adenomatous polyposis coli protein;Adenomatous polyposis coli protein-related protein 1)
- lon-2 (LONg)
- frl-1 (GBD/FH3 domain-containing protein)

Genes annotated directly: involved in, IEA (4):
- dsh-1 (DiSHevelled related)
- dsh-2 (DiSHevelled related)
- mig-6 (Papilin)
- unc-6 (Netrin unc-6)

Further genes annotated to more specific terms (59):
- Y111B2A.12 (WD_REPEATS_REGION domain-containing protein)
- unc-5 (Netrin receptor unc-5)
- mig-21
- ina-1 (Integrin alpha ina-1)
- nid-1 (Nidogen)
- lin-44
- cfz-2 (Frizzled-2)
- egl-46 (Transcription factor egl-46)
- cwn-1 (Protein Wnt-1)
- lin-18 (Inactive tyrosine-protein kinase RYK)
- arx-6 (putative actin-related protein 2/3 complex subunit 4)
- spv-1 (F-BAR domain-containing protein;Spermathecal Physiology Variant)
- cle-1 (Collagen alpha-1(XVIII) chain;Endostatin domain-containing protein;Fibronectin type-III domain-containing protein)
- unc-129 (BMP-like protein unc-129)
- sax-3 (Protein sax-3)
- hch-1 (Zinc metalloproteinase nas-34)
- nuo-1 (NADH dehydrogenase)
- cwn-2 (Protein Wnt-2)
- wsp-1 (CRIB domain-containing protein)
- bir-1 (Chromosomal passenger complex protein bir-1)
- rin-1 (Protein kinase domain-containing protein;Protein sprint;Rab-GAP TBC domain-containing protein;SH2 domain-containing protein;TLDc domain-containing protein;VPS9 domain-containing protein)
- mig-10
- gad-1 (Gastrulation defective protein 1)
- ham-1 (Stork-head box protein ham-1)
- slt-1 (Slit homolog 1 protein)
- unc-39 (Homeobox protein unc-39)
- dgn-1 (Dystroglycan 1)
- kal-1 (WAP-type 'four-disulfide core)
- ceh-18 (Homeobox protein ceh-18;POU domain protein)
- eor-1 (C2H2-type domain-containing protein;Zinc finger protein)
- tbx-2 (T-box protein 2)
- arx-4 (putative actin-related protein 2/3 complex subunit 2)
- wve-1 (WH2 domain-containing protein;Wiskott-Aldrich syndrome protein family member)
- unc-40 (Netrin receptor unc-40)
- ceh-10 (Homeobox protein ceh-10)
- cdh-4 (Cadherin-4)
- egl-5 (Homeobox protein egl-5)
- mab-5 (Homeobox protein mab-5)
- efn-4 (Ephrin-4)
- mom-2 (Protein mom-2)
- mom-5 (Protein mom-5)
- ksr-1 (Kinase suppressor of Ras A)
- arx-2 (Actin-related protein 2)
- arx-1 (Actin-related protein 3)
- dre-1 (F-box domain-containing protein;F-box protein dre-1)
- git-1 (Arf-GAP domain-containing protein)
- atp-2 (ATP synthase subunit beta, mitochondrial)
- C34F6.10 (Fibronectin type-III domain-containing protein)
- rnf-5 (E3 ubiquitin ligase rnf-5;RING finger protein 5;RING-type E3 ubiquitin transferase)
- rhgf-2 (DH domain-containing protein)
- Y71H2AM.12 (Ras-related protein Rab-18)
- rnf-121 (E3 ubiquitin ligase rnf-121)
- pix-1 (SH3 domain-containing protein)
- arx-5 (putative actin-related protein 2/3 complex subunit 3)
- hlh-14 (Helix-loop-helix protein 14)
- ccdc-55 (Nuclear speckle splicing regulatory protein 1 homolog)
- unc-53 (Adapter protein unc-53;Calponin-homology (CH) domain-containing protein)
- tin-9.2 (Mitochondrial import inner membrane translocase subunit Tim10B)
- rac-2 (Ras-related protein rac-2)

GO term: cell migration
The controlled self-propelled movement of a cell from one site to a destination guided by molecular cues.
Identifier: GO:0016477
Parent terms: is a cell motility
Child terms with annotated genes: ameboidal-type cell migration (22); neuron migration (39); primordial germ cell migration (1); muscle cell migration (2); inductive cell migration (16); endothelial cell migration (1); cell chemotaxis (3); neuroblast migration (12); distal tip cell migration (4)
